positive regulation of smooth muscle contraction
Canis lupus familiaris, Gene Ontology annotations

Any process that activates or increases the frequency, rate or extent of smooth muscle contraction.

Identifier: GO:0045987
Synonyms: up regulation of smooth muscle contraction; up-regulation of smooth muscle contraction; upregulation of smooth muscle contraction
Parent terms: is a regulation of smooth muscle contraction; is a positive regulation of muscle contraction
Regulates: positively regulates smooth muscle contraction
Child terms with annotated genes: positive regulation of uterine smooth muscle contraction (3); positive regulation of vascular associated smooth muscle contraction (1)
Aspect: biological process
Evidence codes: IBA biological aspect of ancestor; IDA direct assay; IEA electronic annotation

Genes annotated directly (4):
- NMU (neuromedin U): involved in, IDA PMID:2052487; IBA; IEA
- EDN3 (endothelin 3): involved in, IBA
- EDN2 (endothelin 2): involved in, IBA
- EDN1 (endothelin 1): involved in, IBA

Genes annotated directly: involved in, IEA (6):
ADRA1A, CHRM3, CTTN, MYOCD, SPHK1, SRF

Further genes annotated to more specific terms (4):
- OXT (oxytocin/neurophysin I prepropeptide)
- OXGR1 (oxoglutarate receptor 1)
- OXTR (oxytocin receptor)
- GPER1 (G protein-coupled estrogen receptor 1)
